Phenotype: Anosmia
Organism: Homo sapiens
Source: Human Phenotype Ontology gene annotations
An inability to perceive odors. This is a general term describing inability to smell arising in any part of the process of smelling from absorption of odorants into the nasal mucous overlying the olfactory epithelium, diffusion to the cilia, binding to olfactory receptor sites, generation of action potentials in olfactory neurons, and perception of a smell.
Identifier: HP:0000458
Synonyms: Loss of smell; Lost smell
Parent terms: is a Abnormality of the sense of smell
Child terms with annotated genes: Total anosmia (1)

Genes with this phenotype in their diseases (49):
- ADCY3 (adenylate cyclase 3): body mass index quantitative trait locus 19 (OMIM:617885, 3/4)
- ANK1 (ankyrin 1): 8p11.2 deletion syndrome (ORPHA:251066, occasional)
- ANOS1 (anosmin 1): hypogonadotropic hypogonadism 1 with or without anosmia (OMIM:308700); Kallmann syndrome (ORPHA:478, very frequent)
- ARNT2 (aryl hydrocarbon receptor nuclear translocator 2): Septo-optic dysplasia spectrum (ORPHA:3157, occasional)
- ARSL (arylsulfatase L): X-linked chondrodysplasia punctata 1 (OMIM:302950)
- ATP13A2 (ATPase cation transporting 13A2): Kufor-Rakeb syndrome (OMIM:606693)
- CCDC141 (coiled-coil domain containing 141): Kallmann syndrome (ORPHA:478, very frequent)
- CHD7 (chromodomain helicase DNA binding protein 7): hypogonadotropic hypogonadism 5 with or without anosmia (OMIM:612370, frequent); CHARGE syndrome (ORPHA:138, very frequent); CHARGE syndrome (OMIM:214800); 1 more
- DCC (DCC netrin 1 receptor): Kallmann syndrome (ORPHA:478, very frequent)
- DNAI1 (dynein axonemal intermediate chain 1): primary ciliary dyskinesia 1 (OMIM:244400)
- DUSP6 (dual specificity phosphatase 6): Kallmann syndrome (ORPHA:478, very frequent)
- EMX2 (empty spiracles homeobox 2): Kallmann syndrome (ORPHA:478, very frequent)
- FEZF1 (FEZ family zinc finger 1): hypogonadotropic hypogonadism 22 with or without anosmia (OMIM:616030, 4/4); Kallmann syndrome (ORPHA:478, very frequent)
- FGF10 (fibroblast growth factor 10): Lacrimoauriculodentodigital syndrome (ORPHA:2363, very rare)
- FGF17 (fibroblast growth factor 17): hypogonadotropic hypogonadism 20 with or without anosmia (OMIM:615270, 2/3); Kallmann syndrome (ORPHA:478, very frequent)
- FGF8 (fibroblast growth factor 8): hypogonadotropic hypogonadism 6 with or without anosmia (OMIM:612702, 1/8); Kallmann syndrome (ORPHA:478, very frequent)
- FGFR1 (fibroblast growth factor receptor 1): hypogonadotropic hypogonadism 2 with or without anosmia (OMIM:147950, 2/8); Septo-optic dysplasia spectrum (ORPHA:3157, occasional); Kallmann syndrome (ORPHA:478, very frequent)
- FGFR2 (fibroblast growth factor receptor 2): Lacrimoauriculodentodigital syndrome (ORPHA:2363, very rare)
- FGFR3 (fibroblast growth factor receptor 3): Lacrimoauriculodentodigital syndrome (ORPHA:2363, very rare)
- FLRT3 (fibronectin leucine rich transmembrane protein 3): Kallmann syndrome (ORPHA:478, very frequent)
- FSHB (follicle stimulating hormone subunit beta): Isolated follicle stimulating hormone deficiency (ORPHA:52901)
- GNRH1 (gonadotropin releasing hormone 1): hypogonadotropic hypogonadism 12 with or without anosmia (OMIM:614841, frequent)
- HESX1 (HESX homeobox 1): Septo-optic dysplasia spectrum (ORPHA:3157, occasional); Kallmann syndrome (ORPHA:478, very frequent)
- HS6ST1 (heparan sulfate 6-O-sulfotransferase 1): hypogonadotropic hypogonadism 15 with or without anosmia (OMIM:614880, 7/7); Kallmann syndrome (ORPHA:478, very frequent)
- IL17RD (interleukin 17 receptor D): hypogonadotropic hypogonadism 18 with or without anosmia (OMIM:615267, 8/8); Kallmann syndrome (ORPHA:478, very frequent)
- KISS1R (KISS1 receptor): hypogonadotropic hypogonadism 8 with or without anosmia (OMIM:614837, occasional)
- LZTFL1 (leucine zipper transcription factor like 1): Bardet-Biedl syndrome 17 (OMIM:615994, 1/2)
- MFN2 (mitofusin 2): neuropathy, hereditary motor and sensory, type 6A (OMIM:601152)
- NDNF (neuron derived neurotrophic factor): hypogonadotropic hypogonadism 25 with anosmia (OMIM:618841, 4/4); Kallmann syndrome (ORPHA:478, very frequent)
- NSMF (NMDA receptor synaptonuclear signaling and neuronal migration factor): hypogonadotropic hypogonadism 9 with or without anosmia (OMIM:614838, 1/3)
- OTX2 (orthodenticle homeobox 2): Septo-optic dysplasia spectrum (ORPHA:3157, occasional)
- PEX7 (peroxisomal biogenesis factor 7): adult Refsum disease (OMIM:266500); peroxisome biogenesis disorder 9B (OMIM:614879); Adult Refsum disease (ORPHA:773, very frequent)
- PHYH (phytanoyl-CoA 2-hydroxylase): adult Refsum disease (OMIM:266500); Adult Refsum disease (ORPHA:773, very frequent)
- PROK2 (prokineticin 2): hypogonadotropic hypogonadism 4 with or without anosmia (OMIM:610628, 1/4); Kallmann syndrome (ORPHA:478, very frequent)
- PROKR2 (prokineticin receptor 2): hypogonadotropic hypogonadism 3 with or without anosmia (OMIM:244200, 1/10); Septo-optic dysplasia spectrum (ORPHA:3157, occasional); Kallmann syndrome (ORPHA:478, very frequent)
- SCN9A (sodium voltage-gated channel alpha subunit 9): channelopathy-associated congenital insensitivity to pain, autosomal recessive (OMIM:243000)
- SEMA3A (semaphorin 3A): hypogonadotropic hypogonadism 16 with or without anosmia (OMIM:614897, 1/3); Kallmann syndrome (ORPHA:478, very frequent)
- SEMA3E (semaphorin 3E): CHARGE syndrome (ORPHA:138, very frequent)
- SHH (sonic hedgehog signaling molecule): solitary median maxillary central incisor syndrome (OMIM:147250, occasional)
- SLC39A14 (solute carrier family 39 member 14): hyperostosis cranialis interna (OMIM:144755, 6/13)
- SMCHD1 (structural maintenance of chromosomes flexible hinge domain containing 1): Hyposmia-nasal and ocular hypoplasia-hypogonadotropic hypogonadism syndrome (ORPHA:2250, very frequent); arhinia, choanal atresia, and microphthalmia (OMIM:603457)
- SOX10 (SRY-box transcription factor 10): Waardenburg syndrome type 4C (OMIM:613266, occasional); PCWH syndrome (OMIM:609136); Waardenburg syndrome type 2E (OMIM:611584, occasional); 1 more
- SOX2 (SRY-box transcription factor 2): Septo-optic dysplasia spectrum (ORPHA:3157, occasional)
- SOX3 (SRY-box transcription factor 3): Septo-optic dysplasia spectrum (ORPHA:3157, occasional)
- SPRY4 (sprouty RTK signaling antagonist 4): Kallmann syndrome (ORPHA:478, very frequent)
- TAC3 (tachykinin precursor 3): hypogonadotropic hypogonadism 10 with or without anosmia (OMIM:614839, occasional)
- TACR3 (tachykinin receptor 3): Kallmann syndrome (ORPHA:478, very frequent)
- TCF12 (transcription factor 12): hypogonadotropic hypogonadism 26 with or without anosmia (OMIM:619718, 12/12)
- WDR11 (WD repeat domain 11): hypogonadotropic hypogonadism 14 with or without anosmia (OMIM:614858, 2/7); Kallmann syndrome (ORPHA:478, very frequent)

Genes in whose patients this phenotype was looked for and not seen (2):
- KISS1 (KiSS-1 metastasis suppressor): hypogonadotropic hypogonadism 13 with or without anosmia (OMIM:614842, 0/4)
- NHLH2 (nescient helix-loop-helix 2): hypogonadotropic hypogonadism 27 without anosmia (OMIM:619755, 0/1)
